Gene-disease associations from all sources, text mining included, DisGeNET
Organism: Homo sapiens

Astrocytic hamartoma: PITX1
Astrocytoma of brain stem: CDKN2A, H3P10
Astrocytoma of spinal cord: PROM1, ADAMTS1
Asymmetric, linear skin defects: COX7B, HCCS, NDUFB11
Asymmetrical conjoined twins: NHLRC2
Asymmetrical skull: FGFR2, MASP1, TWIST1, FTO, RSPRY1
Asymmetry of intraocular pressure: LOXL1
Asymmetry of spinal facet joints: CCL2, TBXT, VANGL2, FUZ, VANGL1
Asymmetry of the ears: SMS, PUF60, RAB3GAP2, BCOR
Asymmetry of the mouth: EBP
Asymptomatic: IGKC, WDR45
Asymptomatic Inflammatory Prostatitis: IL10
Asymptomatic hyperammonemia: GLUD1
Asymptomatic hypoglycaemia: GH1
Asymptomatic multiple myeloma: CD38, CCN1
Asymptomatic periapical periodontitis: TLR2, TLR4, DKK1, HEY2, MIR146A
Ataxia Neuropathy Spectrum: POLG, TWNK
Ataxia with Lactic Acidosis, Type I: PDHA1, PDHB
Ataxia, Spastic, 3, Autosomal Recessive: MARS2
Ataxia-Telangiectasia Variant: ATM, C11orf65
Atelosteogenesis Type 3: FLNB
Atelosteogenesis type 2: SLC26A2, PARP1, ANXA5, COL11A2, DOCK11
Atelosteogenesis, type 1: FLNB, FLNB-AS1, ACTB, SLC26A2
Athabaskan brainstem dysgenesis: HOXA1, HOTAIRM1
Athabaskan severe combined immunodeficiency: DCLRE1C
Atheroeruptive xanthoma: APOA5
Atheroma: PARP1, APOE, BSG, NR1I2, NR1H4
Athlete's heart: NOS1, NOS2, ACE, NOS3
Atkin syndrome: IL1RAPL1, DLG3, GDI1, SERPINI1, EPM2A
Atlantoaxial abnormality: POLR3A
Atopic IgE-mediated allergic disorder: ADGRV1, ADRB2, IL4
Atopic cataract: IFNG, IFNGR1
Atresia of nasolacrimal duct: IGSF3, PAX3, TRPS1, TP63, NDUFB11
Atretic gallbladder: GPC1
Atrial Fibrillation, Familial, 3: KCNQ1
Atrial Fibrillation, Familial, 4: KCNE2
Atrial Fibrillation, Familial, 6: NPPA, CLCN6
Atrial Fibrillation, Familial, 7: KCNA5
Atrial Septal Defect 3: MYH6
Atrial Septal Defect 4: TBX20
